Organism: Homo sapiens
Source: GTRD 20.06
Method: at least one ChIP-seq meta-cluster of the factor in the promoter, -1000 to +100 bp from the transcription start site

Bound genes (98):
IKBKB-DT LOC124904669 TRIB3 CMTM3 AL080313.1 SYF2 ENSG00000166272 LEPROTL1 AC104825.1 ACBD5 RNU6-194P ERI1 STXBP5-AS1 CLPX MAK16 TULP2 CPNE2 ENSG00000254275 AFF4 ENSG00000261304 ZNF8 ENSG00000229282 ZSCAN31 ENSG00000264057 PSME2P3
UBA5 ZFYVE1 MIR4766 AC004917.1 TMEM14B UCA1 MYO3B-AS1 SUMO2 NBPF11 ENSG00000279268 CRYBG2 RBBP4 BCAT1 ATF7IP2 ENSG00000259899 CARD8-AS1 NIFKP7 AC012065.1 TSLIG1 CARD8 SUGCT-AS1 ZNF8-ERVK3-1 DNALI1 LINC01732 ENSG00000235494
TYW2 AP2S1 ENSG00000249307 NTPCR SLX4IP GTF2IRD1 UFL1 ENSG00000232756 SNHG20 NAGLU ANKRD65 ENSG00000124224 LINC02577 RIN3 GNG4 LOC105372832 VDAC2 LOC105374943 LSM10 MIR7-3HG DENR LOC124900530 ASAP3 OPLAH PCSK6
NOSIP LOC124900476 CDCA3 AC100810.3 ENSG00000169084 LRRC61 ENSG00000258082 SAMD9L STRIP1 NUPR1 VMP1 LINC03016 SEC14L1 ENSG00000232546 CCDC136 EOGT ENSG00000258679 TMEM161B TIMM50 MIR7-3 MKKS SEC24C ENSG00000266929

Factor: PTTG1 (PTTG1 regulator of sister chromatid separation, securin)
